Organism: Homo sapiens
Source: Harmonizome dataset GeneRIF Biological Term Annotations
Set type: biological term
Association: gene-biological term associations from literature-supported statements describing functions of genes
Measurement: association by literature curation

Genes (8):
- SHH (sonic hedgehog signaling molecule)
- RAC1 (Rac family small GTPase 1)
- SSH1 (slingshot protein phosphatase 1)
- SSH2 (slingshot protein phosphatase 2)
- KISS1 (KiSS-1 metastasis suppressor)
- ITGAV (integrin subunit alpha V)
- SSH3 (slingshot protein phosphatase 3)
- RHOC (ras homolog family member C)

Set: ssh
